Gpihbp1 (GPI-anchored HDL-binding protein 1)
Mus musculus, TFLink, small- and large-scale evidence

Targets (2):
Myog Myod1
